Organism: Homo sapiens
Source: DISEASES (Jensen lab), knowledge channel; confidence from 1 to 5

Genes annotated directly (1):
- PYGL (glycogen phosphorylase L): confidence 5, MedlinePlus

Term: glycogen storage disease VI
A glycogen storage disease characterized by enlargement of the liver, moderately low blood sugar, elevated levels of acetone and other ketone bodies in the blood and moderate growth retardation.
Identifier: DOID:2754
Synonyms: glycogenosis 6; Glycogenosis Type VI; glycogenosis VI; Glycogen storage disease 6; glycogen storage disease type VI; GSD6
Parent terms: is a autosomal recessive disease; is a glycogen storage disease; is a liver disease
